DNA integration
Candida albicans SC5314, Gene Ontology annotations

The process in which a DNA segment is incorporated into another, usually larger, DNA molecule such as a chromosome.

Identifier: GO:0015074
Parent terms: is a DNA metabolic process
Aspect: biological process
Evidence codes: IEA electronic annotation

Genes annotated directly (2):
- CAALFM_C306940WA (uncharacterized protein): acts upstream of or within, IEA
- ORF298: acts upstream of or within, IEA
